Structure: embryonic/larval optic stalk surface glial cell
Species: Drosophila melanogaster
Database: Alliance of Genome Resources curated wild-type expression
Description: Glial cell associated with the optic stalk that separates the R cells axons from the eye disc and hemolymph (Hummel et al., 2002).
Identifier: FBbt:00100522
Parent terms: is a larval surface glial cell; is a larval PNS glial cell; part of embryonic/larval optic stalk

Genes expressed here (25):
- bdl (borderless): (third instar larval stage, immunohistochemistry) PMID:27131624
- bi (bifid): (wandering third instar larval stage, in situ reporter) PMID:11850461
- LanA (Laminin A): (third instar larval stage, immunohistochemistry) PMID:17360775
- Ntan1 (N-terminal amidohydrolase 1): (third instar larval stage, in situ reporter) PMID:27131624
- Rab1 (Rab1): (third instar larval stage, in situ reporter) PMID:22844416
- Rab10 (Rab10): (third instar larval stage, in situ reporter) PMID:22844416
- Rab11 (Rab11): (third instar larval stage, in situ reporter) PMID:22844416
- Rab14 (Rab14): (third instar larval stage, in situ reporter) PMID:22844416
- Rab18 (Rab18): (third instar larval stage, in situ reporter) PMID:22844416
- Rab19 (Rab19): (third instar larval stage, in situ reporter) PMID:22844416
- Rab2 (Rab2): (third instar larval stage, in situ reporter) PMID:22844416
- Rab23 (Rab23): (third instar larval stage, in situ reporter) PMID:22844416
- Rab3 (Rab3): (third instar larval stage, in situ reporter) PMID:22844416
- Rab30 (Rab30): (third instar larval stage, in situ reporter) PMID:22844416
- Rab35 (Rab35): (third instar larval stage, in situ reporter) PMID:22844416
- Rab39 (Rab39): (third instar larval stage, in situ reporter) PMID:22844416
- Rab4 (Rab4): (third instar larval stage, in situ reporter) PMID:22844416
- Rab5 (Rab5): (third instar larval stage, in situ reporter) PMID:22844416
- Rab6 (Rab6): (third instar larval stage, in situ reporter) PMID:22844416
- Rab7 (Rab7): (third instar larval stage, in situ reporter) PMID:22844416
- Rab8 (Rab8): (third instar larval stage, in situ reporter) PMID:22844416
- Rab9 (Rab9): (third instar larval stage, in situ reporter) PMID:22844416
- RabX1 (RabX1): (third instar larval stage, in situ reporter) PMID:22844416
- RabX4 (RabX4): (third instar larval stage, in situ reporter) PMID:22844416
- RabX6 (RabX6): (third instar larval stage, in situ reporter) PMID:22844416
